microRNA: gga-miR-1790
Species: Gallus gallus
Database: miRDB v6.0
Method: targets predicted by MirTarget, scored from 50 to 100; a score above 80 is most likely real

Predicted targets, score 80 to 90 (20):
- GRIA2 (glutamate ionotropic receptor AMPA type subunit 2)
- FKBP1B (FK506 binding protein 1B)
- NPW (neuropeptide W)
- DNAJB14 (DnaJ heat shock protein family (Hsp40) member B14)
- FGFR1 (fibroblast growth factor receptor 1)
- KLHL14 (kelch like family member 14)
- TANC2 (tetratricopeptide repeat, ankyrin repeat and coiled-coil containing 2)
- SIAH3 (siah E3 ubiquitin protein ligase family member 3)
- USE1 (unconventional SNARE in the ER 1)
- SCOC (short coiled-coil protein)
- NRSN1 (neurensin 1)
- PPM1M (protein phosphatase, Mg2+/Mn2+ dependent 1M)
- APOPT1 (apoptogenic 1, mitochondrial)
- KIF13B (kinesin family member 13B)
- TBC1D5 (TBC1 domain family member 5)
- KIF21B (kinesin family member 21B)
- ABI2 (abl interactor 2)
- GFPT1 (glutamine--fructose-6-phosphate transaminase 1)
- COL6A1 (collagen type VI alpha 1 chain)
- MKNK2 (MAPK interacting serine/threonine kinase 2)

Predicted targets, score 90 to 100 (7):
HNF4beta, STX7, SOGA1, DNAL4, IFITM5, ARPP19, FGL1A

Transcript models since retired from RefSeq, score 80 or more (11):
XM_004942662, XM_015276165, XM_015276166, XM_015279759, XM_015284949, XM_015285245, XM_015291737, XM_015293232, XM_015297362, XM_015301341, XM_015301342
